Organism: Mus musculus (genes given as human orthologs)
Source: Harmonizome dataset MPO Gene-Phenotype Associations
Set type: phenotype
Association: gene-phenotype associations from phenotyping studies of knockout mice
Measurement: association by various assays depending on phenotype

Genes (49):
- ABCA12 (ATP binding cassette subfamily A member 12)
- ABCA4 (ATP binding cassette subfamily A member 4)
- ACP2 (acid phosphatase 2, lysosomal)
- BRCA2 (BRCA2 DNA repair associated)
- CD109 (CD109 molecule)
- CD34 (CD34 molecule)
- CHUK (component of inhibitor of nuclear factor kappa B kinase complex)
- CREB3L1 (cAMP responsive element binding protein 3 like 1)
- CTSV (cathepsin V)
- CYP26B1 (cytochrome P450 family 26 subfamily B member 1)
- CYP7A1 (cytochrome P450 family 7 subfamily A member 1)
- DOP1B (DOP1 leucine zipper like protein B)
- EGFR (epidermal growth factor receptor)
- FGFR2 (fibroblast growth factor receptor 2)
- FOXN1 (forkhead box N1)
- GLI3 (GLI family zinc finger 3)
- GRHL3 (grainyhead like transcription factor 3)
- HIRA (histone cell cycle regulator)
- IKBKG (inhibitor of nuclear factor kappa B kinase regulatory subunit gamma)
- IL22RA1 (interleukin 22 receptor subunit alpha 1)
- IRF6 (interferon regulatory factor 6)
- ITGB4 (integrin subunit beta 4)
- KRT10 (keratin 10)
- KRT14 (keratin 14)
- KRT76 (keratin 76)
- LAMA3 (laminin subunit alpha 3)
- LMNA (lamin A/C)
- LRIG1 (leucine rich repeats and immunoglobulin like domains 1)
- MAPK8 (mitogen-activated protein kinase 8)
- MORF4L1 (mortality factor 4 like 1)
- MYO6 (myosin VI)
- NFKBIA (NFKB inhibitor alpha)
- NSUN2 (NOP2/Sun RNA methyltransferase 2)
- OXR1 (oxidation resistance 1)
- PFN1 (profilin 1)
- PLEC (plectin)
- PRMT2 (protein arginine methyltransferase 2)
- RPGRIP1L (RPGRIP1 like)
- SAV1 (salvador family WW domain containing protein 1)
- SFN (stratifin)
- SGPP1 (sphingosine-1-phosphate phosphatase 1)
- SHARPIN (SHANK associated RH domain interactor)
- SLC16A2 (solute carrier family 16 member 2)
- SNIP1 (Smad nuclear interacting protein 1)
- SUFU (SUFU negative regulator of hedgehog signaling)
- TMC6 (transmembrane channel like 6)
- TP63 (tumor protein p63)
- TRAF3IP3 (TRAF3 interacting protein 3)
- WDR37 (WD repeat domain 37)

Gene set: abnormal epidermis stratum basale morphology
any structural anomaly of the deepest layer of the epidermis, which is composed of dividing stem cells and anchoring cells (Mammalian Phenotype Ontology, MP_0001231)
Link: http://www.informatics.jax.org/searches/Phat.cgi?id=MP:0001231
